Organism: Homo sapiens
Source: Harmonizome dataset GO Biological Process Annotations 2025
Set type: biological process
Association: gene-biological process associations from curated gene annotations
Measurement: association by literature curation

Genes (15):
- ACE (angiotensin I converting enzyme)
- ADAM17 (ADAM metallopeptidase domain 17)
- ANXA3 (annexin A3)
- CARD9 (caspase recruitment domain family member 9)
- FCAR (Fc alpha receptor)
- IL6 (interleukin 6)
- IL6R (interleukin 6 receptor)
- IRAK4 (interleukin 1 receptor associated kinase 4)
- KMT2E (lysine methyltransferase 2E (inactive))
- PLA2G1B (phospholipase A2 group IB)
- STXBP2 (syntaxin binding protein 2)
- STXBP3 (syntaxin binding protein 3)
- VAMP2 (vesicle associated membrane protein 2)
- VAMP7 (vesicle associated membrane protein 7)
- VAMP8 (vesicle associated membrane protein 8)

Gene list: neutrophil mediated immunity
Any process involved in the carrying out of an immune response by a neutrophil. (Gene Ontology, GO_0002446)
Link: http://amigo.geneontology.org/amigo/term/GO:0002446
